Gene set: icariin
Species: Homo sapiens
Database: Harmonizome dataset GeneRIF Biological Term Annotations
Description: A member of the class of flavonols that is kaempferol which is substituted at position 8 by a 3-methylbut-2-en-1-yl group and in which the hydroxy groups at positions 3, 4', and 7 have been converted to the corresponding 6-deoxy-alpha-L-mannopyranoside, methyl ether, and beta-D-glucopyranoside, respectively. A phoshphodiesterase-5 inhibitor, it is obtained from several species of plants in the genus Epimedium and is thought to be the main active ingredient of the Chinese herbal medicine Herba Epimedii (yinyanghuo). (Chemical Entities of Biological Interest Ontology, CHEBI_78420)
Set type: biological term
Association: gene-biological term associations from literature-supported statements describing functions of genes
Measurement: association by literature curation

Genes (5):
- CTDP1 (CTD phosphatase 1)
- GRM5 (glutamate metabotropic receptor 5)
- NOS3 (nitric oxide synthase 3)
- PCIF1 (phosphorylated CTD interacting factor 1)
- POLR2A (RNA polymerase II subunit A)
